Transcription factor: EPAS1 (endothelial PAS domain protein 1)
Species: Homo sapiens
Database: ChEA3 tissue library, innate immunity
Content: genes co-expressed with the factor in samples of this tissue

Co-expressed genes (300):
VAT1, TBC1D2, HES2, CTSD, CLIP4, CYP27A1, GALNS, ATP6V0D2, SLC31A1, CSTB, TOM1L2, GM2A, MLPH, EPHX1, MADD, SEPTIN10, CNNM4, TFRC, AMFR, NAGLU, SLC6A6, PLPP3, PLEKHB2, APLP2, PEPD,
ASAH1, SNTB1, ALDH3A2, GPNMB, SLC47A1, RAB42, NCEH1, CAST, CORO2A, GUSB, NUCB1, TMEM127, ACO1, COL8A2, HADHB, SLC26A11, SERINC2, TMBIM1, TMEM63A, ATP6AP1, ADCY3, CARD14, ERGIC1, CD68, SNX1,
ESYT1, OGDH, MGAT4B, KIF16B, SLC38A12, RTN4R, ACOT2, G6PD, OSBPL1A, SOAT1, FLNA, FKBP15, TGOLN2, RMDN3, PLIN2, PDE8A, DLST, TMEM38B, ARHGEF34P, GAA, CLPTM1, NR1H3, SLC4A11, CYGB, CES1,
LGALS3, GDE1, CDK18, SNX24, ACOT4, DOP1B, GNPTAB, RNF13, PDCD6IP, PRCD, WIPI1, LPCAT3, SLC29A3, RBP4, AVPI1, TXNRD1, ALDH3B1, MSR1, PGAP6, ABR, BMS1P3, NPC1, HTRA4, KIAA0930, KIF1C,
MME, ARSD, ZZEF1, RETSAT, ARHGEF5, FCHO2, DENND4C, LAMP1, MCOLN1, CD46, F11R, ABHD4, GBA1, PHLDA3, TEX2, HEXB, PCK2, OTUB2, LEPROT, IPO13, NRBP1, VWA5A, CORO6, IGF2R, DEXI,
PLD3, ACP5, SLC71A2, GNS, TFCP2L1, BTD, OSBPL11, GPR150, HSD3B7, ACTN1, SDCBP, PER3, CIRSR, RP11-611L7.2, PPFIA1, DHDH, FLII, PEBP4, FMNL2, PSAP, VPS26A, FTL, NPL, ANO10, RNPEP,
PDXDC1, PRDM4, FGR, NEU1, SCP2, ALDH9A1, MOSPD1, CORO1C, DAB2, SCCPDH, RPS6KA2, HIBADH, PC, CTDSPL, GDF15, TBC1D20, SLC39A11, DNAAF9, PPDPF, PLBD2, EFR3A, AGPS, AC240274.1, CYFIP1, GSR,
SMPD1, TDRD9, MRAS, LONRF3, APOC1, ANXA4, CTAGE4, PLEKHM1, MGLL, MAPKAP1, USF2, ITGAX, PHYH, AKR1B1, TGM2, ACOT1, LRP1, SCARB1, CD164, ATP6V1B2, CERS2, RP11-96C23.11, CYSTM1, SH3BP5, OSGIN2,
SEPHS2, ITGA3, CLDN23, AP5B1, HEBP1, NTAN1, NATD1, CPM, RHOD, HEXA, EXT2, CERT1, ACOT6, SEL1L, EMILIN2, PI4KA, ITPK1, PPARG, AFAP1L1, TPP1, CYB5A, CCNYL1, ENTPD5, MFHAS1, PLXND1,
SHB, SFXN3, MICE, PPP2R5A, C5AR1, GLB1, SLC48A1, ABCG2, KLHL6, TMEM184B, TPRG1L, ZFYVE26, ADIPOR1, KCNJ5-AS1, ENOSF1, PCDHGB5, FAM120A, PRNP, ILRUN, KEL, NBPF1, RP11-677M14.5, MGAT1, CTSS, PGD,
ZBTB47, ARL15, ATP6V1D, RAPGEF3, LTA4H, POR, SLC38A10, TDP2, KCNA10, ZDHHC7, SCPEP1, MCU, IDH1, LRRC63, ST14, NRP2, PRSS41, WASHC5, MEP1A, FBP1, MIMS2, SLC15A3, ALX3, KIF13A, OSTM1,
ZDHHC3, ADIPOR2, SLC17A5, SLC45A4, DDI2, PINK1, SLC28A3, VTI1B, AP000322.53, CH507-396I9.3, ATP6V1H, CDH23, FGD6, SLC1A7, SLC37A2, SLC7A8, RGL3, HIC2, GNPDA1, ICMT, RAB1A, HTT, LAMP2, MAN1A1, KCNAB2
